Gene list: G82348BZ
Species: Homo sapiens
Database: Harmonizome dataset GlyGen Glycosylated Proteins
Link: https://glygen.org/glycan/G82348BZ
Set type: glycan
Association: protein-ligand (chemical) associations curated from protein association studies
Measurement: association by literature curation

Genes (18):
- ARSA (arylsulfatase A)
- KLK3 (kallikrein related peptidase 3)
- HP (haptoglobin)
- CELA3B (chymotrypsin like elastase 3B)
- CD59 (CD59 molecule (CD59 blood group))
- F3 (coagulation factor III, tissue factor)
- ACE2 (angiotensin converting enzyme 2)
- IFNGR1 (interferon gamma receptor 1)
- IFNW1 (interferon omega 1)
- LTBP1 (latent transforming growth factor beta binding protein 1)
- HEXB (hexosaminidase subunit beta)
- AZGP1 (alpha-2-glycoprotein 1, zinc-binding)
- PLG (plasminogen)
- MPO (myeloperoxidase)
- REN (renin)
- APMAP (adipocyte plasma membrane associated protein)
- NAGA (alpha-N-acetylgalactosaminidase)
- PSAP (prosaposin)
